# GO0051436 negative regulation of ubiquitin protein ligase activity involved in mitotic cell cycle

Organism: Homo sapiens
Source: miEAA, miRWalk GO mature

microRNAs (106):
hsa-miR-1180-3p, hsa-miR-214-3p, hsa-miR-188-5p, hsa-miR-191-5p, hsa-miR-192-5p, hsa-miR-107, hsa-miR-7-5p, hsa-miR-181b-5p, hsa-miR-1229-3p, hsa-miR-615-3p, hsa-miR-22-3p, hsa-miR-760, hsa-miR-877-5p, hsa-let-7e-5p, hsa-miR-93-5p, hsa-miR-320a-3p, hsa-miR-19b-3p, hsa-miR-361-5p, hsa-miR-130b-3p, hsa-miR-15a-5p, hsa-miR-941, hsa-miR-20a-5p, hsa-miR-425-5p, hsa-miR-34a-5p, hsa-miR-142-3p,
hsa-miR-98-5p, hsa-miR-30e-5p, hsa-miR-17-5p, hsa-miR-125b-5p, hsa-miR-10a-5p, hsa-miR-340-5p, hsa-miR-342-5p, hsa-miR-25-3p, hsa-miR-185-5p, hsa-miR-671-5p, hsa-miR-100-5p, hsa-miR-484, hsa-miR-421, hsa-miR-423-3p, hsa-miR-155-5p, hsa-miR-744-5p, hsa-miR-92a-3p, hsa-miR-29c-3p, hsa-miR-1227-3p, hsa-miR-18a-5p, hsa-miR-877-3p, hsa-miR-106b-5p, hsa-miR-183-5p, hsa-miR-769-5p, hsa-miR-93-3p,
hsa-miR-320b, hsa-miR-1236-3p, hsa-miR-26b-3p, hsa-miR-324-5p, hsa-miR-744-3p, hsa-miR-346, hsa-miR-128-3p, hsa-miR-18a-3p, hsa-miR-26b-5p, hsa-miR-16-5p, hsa-miR-331-3p, hsa-miR-23a-3p, hsa-miR-296-3p, hsa-miR-378a-3p, hsa-miR-940, hsa-miR-186-5p, hsa-miR-324-3p, hsa-miR-423-5p, hsa-miR-222-3p, hsa-miR-149-5p, hsa-let-7d-5p, hsa-miR-23b-3p, hsa-let-7b-5p, hsa-let-7a-5p, hsa-miR-124-3p,
hsa-miR-219a-5p, hsa-miR-769-3p, hsa-miR-26a-5p, hsa-miR-766-3p, hsa-miR-200a-3p, hsa-miR-122-5p, hsa-miR-148a-3p, hsa-miR-1-3p, hsa-miR-92b-3p, hsa-miR-148b-5p, hsa-miR-32-5p, hsa-miR-1226-3p, hsa-let-7c-5p, hsa-miR-140-3p, hsa-miR-221-3p, hsa-miR-24-3p, hsa-miR-132-3p, hsa-miR-15b-5p, hsa-miR-196a-5p, hsa-miR-10b-5p, hsa-miR-378a-5p, hsa-miR-99a-5p, hsa-miR-185-3p, hsa-miR-193b-3p, hsa-miR-1287-5p,
hsa-miR-30c-5p, hsa-miR-30b-5p, hsa-miR-30a-5p, hsa-miR-151a-3p, hsa-miR-215-5p, hsa-miR-92a-1-5p
